Organism: Homo sapiens
Source: singleCellBase
Tissue: Epithelium

Markers, PMID 32937591 (1):
- GNG13 (G protein subunit gamma 13)

Cell type: Mature osns, Epithelium
Papers: Non-neuronal expression of SARS-CoV-2 entry genes in the olfactory system suggests mechanisms underlying COVID-19-associated anosmia
